Organism: Homo sapiens
Source: Harmonizome dataset Pathway Commons Protein-Protein Interactions
Set type: interacting protein
Association: protein-protein associations from low-throughput or high-throughput protein-protein interaction data
Measurement: association by data aggregation

Genes (2):
UBC ELOA2

Gene list: SOHLH2
spermatogenesis and oogenesis specific basic helix-loop-helix 2. This gene encodes one of testis-specific transcription factors which are essential for spermatogenesis, oogenesis and folliculogenesis. This gene is located on chromosome 13. The proteins encoded by this gene and another testis-specific transcription factor, SOHLH1, can form heterodimers, in addition to homodimers. There is a read-through locus (GeneID: 100526761) that shares sequence identity with this gene and the upstream CCDC169 (GeneID: 728591). Alternatively spliced transcript variants encoding different isoforms have been found for this gene. [provided by RefSeq, Aug 2013] (NCBI Entrez Gene Database, 54937)
Link: http://www.ncbi.nlm.nih.gov/gene/54937
